positive regulation of adaptive immune memory response
Sus scrofa, Gene Ontology annotations

Any process that activates or increases the frequency, rate or extent of adaptive immune memory response.

Identifier: GO:1905676
Synonyms: up regulation of adaptive immune memory response; up-regulation of adaptive immune memory response; upregulation of adaptive immune memory response
Parent terms: is a positive regulation of adaptive immune response; is a regulation of adaptive immune memory response
Regulates: positively regulates adaptive immune memory response
Aspect: biological process
Evidence codes: IEA electronic annotation

Genes annotated directly (1):
- CD81 (CD81 molecule): involved in, IEA
